Organism: Homo sapiens
Source: MSigDB 2026.2.Hs, GO biological process

Members (14):
- ABI2 (abl interactor 2)
- ATF4 (activating transcription factor 4)
- EFNA5 (ephrin A5)
- EPHA2 (EPH receptor A2)
- HIPK1 (homeodomain interacting protein kinase 1)
- HIPK2 (homeodomain interacting protein kinase 2)
- LCTL (lactase like)
- PITX3 (paired like homeodomain 3)
- PROX1 (prospero homeobox 1)
- PROX2 (prospero homeobox 2)
- SHROOM2 (shroom family member 2)
- SKI (SKI proto-oncogene)
- SOX11 (SRY-box transcription factor 11)
- TDRD7 (tudor domain containing 7)

Gene set: GOBP_LENS_MORPHOGENESIS_IN_CAMERA_TYPE_EYE
lens morphogenesis in camera-type eye
Exact source: GO:0002089
